# lung-associated mesenchyme development (GO:0060484)

Organism: Mus musculus
Source: miEAA, GO Annotations indirect mature

microRNAs (26):
- mmu-miR-669a-3p
- mmu-miR-344d-3p
- mmu-miR-344e-3p
- mmu-miR-410-3p
- mmu-miR-434-3p
- mmu-miR-680
- mmu-miR-669a-3-3p
- mmu-miR-495-3p
- mmu-miR-9-5p
- mmu-miR-17-5p
- mmu-miR-203-5p
- mmu-miR-1192
- mmu-miR-338-3p
- mmu-miR-126a-5p
- mmu-miR-690
- mmu-miR-24-3p
- mmu-miR-1912-3p
- mmu-miR-210-3p
- mmu-miR-185-5p
- mmu-miR-494-3p
- mmu-miR-200a-3p
- mmu-miR-324-3p
- mmu-miR-669o-3p
- mmu-miR-758-3p
- mmu-miR-7b-5p
- mmu-miR-425-5p
